Organism: Homo sapiens
Source: DisGeNET, curated associations
Class: Organ or Tissue Function

Associated genes (21):
- ADRA1A (adrenoceptor alpha 1A): score 0.30; CTD; 1 papers
- AGT (angiotensinogen): score 0.30; CTD; 1 papers
- CTNNB1 (catenin beta 1): score 0.30; CTD; 1 papers
- GATA4 (GATA binding protein 4): score 0.30; CTD; 1 papers
- SMAD2 (SMAD family member 2): score 0.30; CTD; 1 papers
- SMAD3 (SMAD family member 3): score 0.30; CTD; 1 papers
- NFE2L2 (NFE2 like bZIP transcription factor 2): score 0.30; CTD; 1 papers
- NOS1 (nitric oxide synthase 1): score 0.30; CTD; 1 papers
- NPPA (natriuretic peptide A): score 0.30; CTD; 1 papers
- NPPB (natriuretic peptide B): score 0.30; CTD; 1 papers
- OPA1 (OPA1 mitochondrial dynamin like GTPase): score 0.30; CTD; 1 papers
- SLC9A1 (solute carrier family 9 member A1): score 0.30; CTD; 1 papers
- TCF7L2 (transcription factor 7 like 2): score 0.30; CTD; 1 papers
- TGFB1 (transforming growth factor beta 1): score 0.30; CTD; 1 papers
- AXIN2 (axin 2): score 0.30; CTD; 1 papers
- HAND2 (heart and neural crest derivatives expressed 2): score 0.30; CTD; 1 papers
- ROCK2 (Rho associated coiled-coil containing protein kinase 2): score 0.30; CTD; 1 papers
- MFN2 (mitofusin 2): score 0.30; CTD; 1 papers
- DSTN (destrin, actin depolymerizing factor): score 0.30; CTD; 1 papers
- FIS1 (fission, mitochondrial 1): score 0.30; CTD; 1 papers
- TBX20 (T-box transcription factor 20): score 0.30; CTD; 1 papers

Disease: Left Ventricle Remodeling
UMLS: C0600520
